Organism: Homo sapiens
Source: Enrichr library Azimuth 2023
Set type: marker genes of a cell type
Resource: https://azimuth.hubmapconsortium.org/

Genes (9):
SLC7A1, ABCB1, FN1, SLC38A5, CDH2, CDH11, ITM2A, SLC7A5, CLDN5

Set: Fetal Development-L2-Cerebrum-Vascular Endothelial Cells
